Gene set: PATZ1
Species: Homo sapiens
Database: Harmonizome dataset JASPAR Predicted Human Transcription Factor Targets 2025
Description: POZ (BTB) and AT hook containing zinc finger 1. The protein encoded by this gene contains an A-T hook DNA binding motif which usually binds to other DNA binding structures to play an important role in chromatin modeling and transcription regulation. Its Poz domain is thought to function as a site for protein-protein interaction and is required for transcriptional repression, and the zinc-fingers comprise the DNA binding domain. Since the encoded protein has typical features of a transcription factor, it is postulated to be a repressor of gene expression. In small round cell sarcoma, this gene is fused to EWS by a small inversion of 22q, then the hybrid is thought to be translocated (t(1;22)(p36.1;q12). The rearrangement of chromosome 22 involves intron 8 of EWS and exon 1 of this gene creating a chimeric sequence containing the transactivation domain of EWS fused to zinc finger domain of this protein. This is a distinct example of an intra-chromosomal rearrangement of chromosome 22. Four alternatively spliced transcript variants are described for this gene. [provided by RefSeq, Jul 2008] (NCBI Entrez Gene Database, 23598)
Link: https://ncbi.nlm.nih.gov/gene/23598
Set type: transcription factor
Association: target gene-transcription factor associations predicted using known transcription factor binding site motifs
Measurement: association by computational motif search

Genes (2500):
CPLX1 TAF4 SYCE3 PPP2R5C NOVA2 PASD1 TSPYL2 ARRDC1 RNF213 LMBR1 MAP3K15 ZNF512B CAMK2G RNASE7 IGLON5 R3HDM4 HIPK2 PLXNB2 LEPROT KCNH8 PLPP2 TVP23C-CDRT4 PMM1 CARM1 PRDM15
ADNP PKDCC TESMIN RFLNA GAREM2 LHFPL3 NXN MRPL23 CSNK2A2 CNIH3 GRID1 NAA38 BAIAP2L1 UBE2L5 MGAT4B ZBTB7A PHF7 ADCY8 BSG RBPMS2 UPP2 GSDMA RORA TMEM253 TSC22D1
BHLHA15 ZCCHC14 TMEM240 FBXO11 LTBP3 CLMN CPTP TRABD2B AGRN ZFP28 COMMD3-BMI1 NETO1 IRF2BP2 ECHS1 LMNA ZXDC ACVR1 NR2F6 CCDC110 CHD3 RUNX1 TRAF3 KDM2A SRMS PLPPR3
ZBTB7B WDR45B GRTP1 SALL3 PRKD2 MEX3A MEX3D CCDC92B DIRAS1 NPRL3 GSDMD ASMTL INTS11 RANBP9 USP34 PTPN12 SAMD14 ZNF579 NOC2L CUL3 PWWP2B CAMK2N2 SPAM1 KLF16 CACNG4
CARD19 BEND7 LRP5 PDZD4 BACH2 BRD1 AKT3 B3GAT1 SF1 RIMS4 PRDM16 KIFC2 SLC8A2 MED13L KMT2C KCNQ1 CUEDC1 CAMK2N1 GRIK5 CELF6 PRCD PHRF1 PDE8B TMEM132C TEAD3
UCMA TGIF2-RAB5IF BCORL1 ZNF319 KAT2B SLC6A8 NR1H2 TMEM164 TIMP2 IQUB CAPZB ATXN2 AGO2 DIP2C SLC45A4 MPP3 KCNK9 ANKH DMRTC1 SCMH1 ZNF618 PLD5 KCNJ10 RNF208 SRCIN1
NOVA1 SATB1 RNF170 FOXF2 PIWIL1 JAZF1 SALL1 KAT6A PTPRH PDLIM7 WEE2 DENND11 SDC3 GSG1L ZNF367 CACNA1H GDNF CTNNBIP1 PPP2R3B SHC2 CD99 SAE1 CTCFL SHANK1 EML3
AUTS2 STK39 KDM7A EZR IGF2BP2 KCNK3 TSHZ3 FOXA2 PRAME PKN1 CYB5R1 ZNF395 PPAN-P2RY11 METRNL MSI1 ZFP41 REV3L FAM78B DNMT3L MIER2 SLC66A3 KCNQ2 CCDC188 RNF228 CCNI
VEGFC POGZ ANO7 MAP3K21 STX1B MLLT6 CLSTN1 BRAF DOK7 CERS1 SLC2A4RG SUMO2 SAMD1 TMEM121B PRICKLE4 SND1 BCL11A KLF3 KIF12 ZBTB44 ARPIN-AP3S2 GRK5 TFAP4 SLC12A7 ZFPM1
MRPL41 NAT16 KLHL17 TBKBP1 SOWAHC MACF1 BMP1 QTGAL POU4F2 CAMTA1 JPH4 PARD3 KIF26A VGF KREMEN2 LINC02893 PRKCA CHD6 TSPY10 SLC66A2 ETF1 TMEM276 MEIS2 WWC3 ZFR
VPS37C TTLL8 SMURF1 FAM131C TMEM40 BACE2 LHX4 FOXI3 LRRC4B SLCO3A1 GSE1 ZNF865 BEND5 SCD5 SLIT3 CCDC112 FNDC10 IRX2 CRHR1 TUT4 DVL1 CDK9 TULP4 MXD4 MAP4K2
CASKIN1 MAX ZNRF3 FA2H ADAMTS2 PHF21A GABRD LY6H TRIM17 CACNB4 CDH23 PRRX2 MEIS3 ANKRD9 ZBTB20 RNF38 TEX9 MTSS2 BMP8B CDC42BPB PIANP ELF4 SHISA7 ARSD GATAD2B
PPP2R2C FBXL4 SEPTIN10 PDE9A B4GALT5 EPHB4 NRTN PXDN SGSH PKMYT1 TCEA2 SOX18 LRRC37A3 UNC13D EIF4G3 F8A2 NOTCH3 HID1 SYP DYNC1LI1 VEZF1 TGFB1 PODNL1 POLR1D ENPP1
MMD2 HLA-DMA SPPL3 NACC2 FOXC1 ADRB1 XKR6 RGS11 ALPL FZD2 LRRC73 MSRB2 HOOK3 FOXF1 DLG5 JAG2 RAI2 ENAH GIGYF1 CACNA1B TBC1D10A CHRM4 GAL3ST3 TMEM65 KLF4
ULK1 MARCHF4 LPCAT1 DOC2B NPHP3 ATP6V1E2 SMURF2 GALNT9 SBNO2 ZNFX1 MTUS2 ZSWIM6 CACNG7 CHMP1A GAS6 NPAS2 FASN INSYN2A KLF12 SLC25A1 FGD1 SLC25A23 CERK HOXD10 MLLT1
SKIL EPHA1 FAM193A ARPC4-TTLL3 INSYN1 RASA2 SCO2 KIF13B DUSP8 MAGEA9B UBL4A GNG4 DRD4 PURG WRN PPP1CA RGS19 OPRL1 SPRED2 CYS1 CCSAP IL11 SPATA33 F8A1 AXIN1
IGF1R SCT VENTX CRB2 CYP46A1 PLCXD1 GNAQ PKP2 SSH2 UBA3 FXYD6-FXYD2 ARHGAP8 NRARP ELOVL1 DNPEP ZC3H12C SRRM3 VAMP2 TNFRSF13C FZD7 TRIM62 ZBTB34 UBR5 ZBTB21 P3H3
SLC18A3 FBXO2 ZIC5 NDST2 HES5 ANKS1B SUSD4 ZYX RFNG PTPRT RAB6B MYO19 TBC1D5 SLC22A31 SLC5A3 TTYH3 MAFA APCDD1 CHEK2 LRIG1 STON1-GTF2A1L CARD11 AMMECR1L TWSG1 ATP11B
C2CD4C NTF3 FAM131B TBC1D10B CLCF1 LIN28A CAMK1D KANK2 KLHL32 WNT4 SMAD2 RASA4B CHKA SMIM29 DENND5B KDELR2 CNOT6L PDGFB PUSL1 CUX1 CASZ1 SP3 SMIM44 MAGED4B HP1BP3
TRAPPC9 TCF3 SMIM24 KSR2 GPSM1 TRIB2 SACK1G SESTD1 LDB2 EN2 GNB1 NELFB ST6GALNAC4 POU3F2 CRTAC1 NUDT14 MAN1C1 RILPL1 CNRIP1 ZFYVE28 PBX2 ERBB3 PPP3CB CDH4 UBTD2
TXNDC16 PREX1 DAGLA NEMP1 UAP1L1 CORO1B IFNGR2 NR3C2 CDKN1C CRIM1 BRD3 EGR3 MAGEA2 ENOX1 DBNDD1 LDOC1 CSMD2 CADM4 PARD6G NCS1 NKX2-2 SMARCC2 TET3 CBX7 B4GALT1
ANO1 PFN1 SPNS1 RFX4 TOX2 FYN SHKBP1 GFPT2 CDH24 ZNF362 HS3ST5 NR6A1 FZD10 SMG1 RNASEH1 FBXL17 ZNF652 ALX3 NCOR2 ATRNL1 SMIM10L2B SH3PXD2A RGMA RPS6KA1 PRKD3
CDC25B DNAAF9 SMG6 ZMYM2 GRIFIN KLHL25 CHML C1RL AP5B1 PSCA AZIN2 CNNM4 PTPRJ ZFP36L2 AIF1L USP46 NALF2 CDK2AP1 PLA2G12A PRKX TARS3 TMEM163 ABTB1 TCERG1L RREB1
RND2 IHH SLC39A13-AS1 PLCD3 H4C15 ACBD4 GREB1L AGAP1 CREBBP PATL1 SACK1F BRAT1 FAM174C PPFIA3 POU6F1 ZMIZ1 PRKAA1 PANX2 INO80 FBN3 YPEL3 RNF103 MYL11 DPF1 GRB14
PPP1R16A CASK CXXC4 ARHGDIG CENPB PLXNA3 MMS19 ING3 MDGA2 PLEKHA7 MAPK9 COX20 LMTK1 PPP6R1 PLXND1 RGS9BP TRNP1 NDRG3 NGFR FOXE3 RFX3 ARFGEF1 MAGED4 ARHGEF17 CCDC42
UTF1 SENP3 FRMD1 WDR47 PRR18 PPP1R18 SEMA4D CEBPA TP53I11 IRX5 SLC7A1 PPDPF EPOP DOCK6 ASPNAT CKB MLLT3 SPRN TTC7B PABIR2 SH3KBP1 N4BP2L1 PPP1R15B FOXH1 PMEPA1
JMJD7 JMJD7-PLA2G4B JAKMIP1 ADCY7 CDK17 FUOM LOXL4 MARCKSL1 CACNG8 BRINP1 NTRK3 ARSA NSMF CFAP99 KHDRBS3 AFDN LAMA5 NHSL1 BCL2 CEP72 OLFM2 SH3PXD2B APBB2 EEIG1 RAPGEF2
EPS8L2 H1-10 TAFA5 NPTXR RASA4 OAZ2 GUCY1A2 TMEM158 CSTB ZC3H7A USH1G ATP5ME SLC25A29 PFKL NR1D2 ASPHD2 SEPHS1 EPS15 CAMSAP2 TPT1 ZBTB24 MAGEA10 PEMT GDF7 PID1
BEAN1 NOG CSAG3 PAH SLC2A1 DUSP9 NECAB2 ZNF385A SEPTIN5 MAFK RIPK2 TERT NELFA KLHL13 PAQR9 BRWD3 PDPK1 SETBP1 KCTD1 NKX6-2 AP1G1 ANK1 CELSR1 DPYSL4 NPHS1
TNS1-AS1 FBXO41 CFAP418 MCF2L EFNB2 STRN4 ALOX5 GNA13 PSIP1 EOLA2 YPEL4 CRYZ TYW3 TMEM266 ENTPD8 GNL1 DKKL1 UBE2J2 UTP18 AP3B2 CNOT6 MAPK11 PATZ1 NUAK1 GATA2
ARHGAP23 MN1 SQSTM1 PDGFC MFHAS1 ARHGAP12 ADGRL1 STUB1 MDK EGLN1 DPY19L1 GNAZ PALM ATP13A2 ADAMTS5 DPP9 SAMD4B SLC25A6 SEMA3F PPP2R5E CMTM4 HRK VAT1 ARHGAP22 RASGEF1A
SERTAD2 RGS12 FLNC PRKCSH RASGRP2 DNER DLGAP3 WDFY3 GOLGA2 SPATA6 FBXO33 ADAMTS9 ZNF516 DYNLL1 GABBR1 AAMDC GAS7 RTN4RL2 ATP8B3 YBX3 RSF1 KCNK1 CAMSAP1 ASCL1 EIF4EBP1
NUTM2E GPR137B TPBGL ASPHD1 CLYBL KCNB1 HOXB4 MEIS1 ETNK2 BOLA2B HIF3A MED26 SOX11 ZNF160 HNRNPF TTC6 LRFN1 SYDE2 ZNRF1 HEG1 ZNF641 TPTEP2-CSNK1E KCNMA1 ZBTB25 MAGEL2
CCNF UQCC5 UBE2O KIAA1549 MARCHF11 ZNF703 INPP5F PABPC1 STK24 LOC390937 PRICKLE1 EFNA2 ADGRB2 ST6GALNAC2 RTN2 ADCY5 ITPKC DBN1 WT1 DOCK9 MARCHF10 TMEM131L BRD7 NANOS1 CDC34
PRPF40A LINGO3 EHMT1 KCNK12 BBLN TLE1 SPAG9 GALNT10 CACNA2D2 ZSWIM9 SHANK3 FBXL20 SH3BP2 MAP1S CXCR4 NRAS HES2 RHBDL3 KPNA3 FCHSD1 TLE5 XYLT1 CCDC102A FIZ1 FAM20B
SCRIB NOL4L FXYD7 PRTFDC1 NCKAP5L ELFN1 TELO2 HERC4 HSDL1 DNAAF1 GPM6B NKX2-8 NUP160 DLL4 HRURF ARHGAP32 GDPD5 MCFD2 BAD CBFB LPIN2 CIMAP1A SLC16A2 BEGAIN CACNA2D1
PRPSAP1 SYNC NT5DC3 CRMP1 TNFRSF12A CANT1 GPR27 CHD1 DRAP1 KCNK15 UBE2Z LRRC10B DENND10 RTL5 NUCB2 VAX2 DCAF12L2 ZKSCAN2 TTLL9 DUSP15 PAFAH1B3 EPN1 KALRN PEDS1 LONP1
SGSM2 STUM RTL6 DIAPH1 XPO7 SPPL2A RBMS1 CCKBR AP1S2 AFF4 POU2F1 PIAS4 GOLGA6A IQSEC1 ADCK5 CEBPB SBNO1 ANKRD52 GPR12 ASTN1 PJA1 CLCN2 KDELR1 CDH2 TMEM161B
CCDC92 TWIST2 KIF26B CHSY3 HMCN2 SLITRK3 PHF12 SAMD12 ARHGAP9 TRAPPC3 ZFAND5 SS18L1 TUBB4A HOMER3 MPST LMNTD2 COBL TMEM263 GOLGA6L2 FLII KCNMB4 ENTREP3 HPCAL4 CCNK ZNF611
RAD21 ECI2 SLIT2 TP53INP1 CSMD1 TSPAN31 SKIDA1 TPSD1 CPNE5 PIK3C2A INAFM1 KCNJ8 TMEM38A B4GALNT3 CMBL NATD1 HAPLN4 SLC9A5 UBE2Q2 STRN3 SLCO2B1 VPS37D CBFA2T2 ACVR1B CSAD
MEF2D SCN5A PTK7 INSR DEGS2 IGSF21 TMEM150C GPC1 BCL9L DUSP16 PITPNM2 CNOT4 MAGI1 CHCHD7 ABR PDLIM4 SLC35E4 RIMS2 SYCE1 RING1 SEZ6L2 CRTC3 KRI1 MYB CPLX3
PPP1CC ELAPOR2 VSTM2L TASOR PGBD5 WWC2 SCAF4 CDAN1 GPR26 CDPF1 ONECUT3 BRD10 ZNF704 PHIP SLC6A20 ORAI3 LIF ANP32A ZSWIM4 HIVEP3 LAG3 ZNF511-PRAP1 NCOA3 ABCA3 CCDC122
PPHLN1 YAF2 WNK4 SETD3 MLXIPL ZNF384 TSPAN9 CDYL2 TMEM187 NECTIN2 ESYT3 SFPQ CISH USF2 PYGO1 REPS2 SYNJ2 SRXN1 FLYWCH2 CIB2 MTURN HNRNPL STRN PRSS27 TPRG1L
NCOA6 KCNA4 MAPK15 TSPAN2 SLC16A11 C2CD2 LRRC14 SH3GLB2 TRPM5 RAP2A ESPN CYFIP1 AGTPBP1 WASL CDHR3 MYRF STAU1 F8A3 RAB22A SGPP2 USP25 LRRC24 MZT2A CBX2 ADGRG2
TPPP ATP2A1 SDK1 MESP1 DYRK1B FZD4 PUS1 CELSR2 ZHX3 ROCK1 KCNC4 FSCN1 SERTAD4 PSME2 ATP8A1 ADAMTSL5 RNASEH2A PKP4 ZC3H4 TNRC6C NKIRAS1 PLEKHA5 GNG8 EEA1 H1-0
CABP7 AMPH ASF1B ZBTB12 ASAP1 USP32 HOXD13 SSTR3 AK1 INAFM2 SLC27A4 TBPL2 ACOT7 LGALS12 CACNG6 NPY4R2 MED6 ABHD6 FOXD1 KLK6 H2AX PLEC ITM2C DCAF5 NPPC
RHEB IDH3A UNC119 LRRC38 TMCC3 KRTAP10-5 KRTAP10-1 FGFR3 CD8A YARS1 KLK8 HS2ST1 CCN2 BRMS1L TXN2 PINX1 MAN1A2 METAP1 FAM50A KRT8 COL13A1 MAN1A1 FOXO4 PLEKHH3 SNTA1
AGPAT2 PDIA2 SRSF9 ESAM ACTC1 RABAC1 CD99L2 TMEM50B MAPK1 KIF21B MAP2K2 IFT25 PDZD2 SYDE1 HPN PIGP SEZ6 HEBP1 MRGPRE TRIP6 PKD1 FNIP1 CYP26B1 SYPL1 HCN4
H3C13 U2SURP CRYL1 GCSH WIZ ZNF347 TRIM24 DNMT3B RYK LRRC32 SRSF12 DNAJB14 BARX2 GMFG WDR53 APBB1 PSD2 COX7A1 MMGT1 GABBR2 ABITRAM BRF1 E2F1 SIK3 DECR2
GLRA1 UNC5C GLUL SLC52A2 KIAA1755 MMP11 PKIA MMP23B KCNV1 IRS2 SLURP2 ERBB4 MMP28 PIKFYVE MKRN1 PRKN ITPK1 ARFRP1 ACSS1 SURF1 KCNAB3 RHBDL1 MPPED2 DCUN1D5 ZFTA
KCNE5 PIGZ ZDHHC14 AADACL3 ERGIC1 LRP8 FGFR1 TRAF6 RAG1 COL18A1 TNNI2 B3GAT2 LATS2 ECHDC3 FAXC CLBA1 RIMS3 TRERF1 ADAMTS17 MFGE8 GOLGA6L10 ATP5PF MED14 SLC24A3 PPP4R1
CCSER2 FJX1 ENTPD2 RPL22 KIF3C CTXN1 FIGLA CBX6 INHBB ZNF609 LNX1 EPHB2 UBTD1 LRRTM1 COL16A1 PTPN9 ARHGEF1 BRSK2 FAM120C EGLN2 CDC25C TNFRSF11A COX17 MXRA7 PRXL2C
VSTM5 SLC66A1 SMPD3 NEDD4 ATP2A3 TMEM255B PRR3 GSDME ATP2B1 TIRAP PCDH10 PCDHB16 FOXM1 TULP3 SUN1 TCEA3 TNIK SPESP1 GPC4 PGGHG SEMA7A IDNK KMT2A CIMAP1B FOXO1
FBXW7 GPRIN1 ADCYAP1R1 CCDC78 NKRF NLRP3 DHX58 AGPAT3 PRSS22 HOXB2 ZNF232 SLC38A10 GAMT SP5 ADAMTS7 ZBTB46 SPG21 GALNTL6 CHD7 MED15 DLX2 MAST3 AFMID PIERCE1 LIN7A
SHISA5 EBF4 PTGR3 RGS10 GPR153 SCN1B DEAF1 AFG3L2 MBTD1 MEGF9 HDAC5 TRIB1 NPC1 TMEM47 EPHB6 DNAJC5 SETD1B IGF2BP3 LZTS1 GRK2 DIPK1A IFNLR1 SUSD3 ZBTB2 EOGT
LGR4 TKT ZNF7 THEMIS2 SORCS1 NADSYN1 GRHL1 USP48 PTGIS SCRT1 STAG3 AURKAIP1 CABLES2 FAM124A GRM2 SEMA6B NCCRP1 ZMYND19 DLGAP4 CDK4 ITGB4 P2RX2 PAPPA MSX1 SMIM7
ZDHHC21 PIP4P2 SNAI3 PIAS3 CD164L2 KCNG2 GRIN2C TRMT61A CACNB1 TOB2 COL22A1 KCNQ4 UACA DNAJC22 PRR5-ARHGAP8 FEZF2 GOLGA6L1 HNRNPDL VANGL1 RBMXL1 KYAT3 STKLD1 HS3ST4 TTC3 ADRA2B
CTSD TMEM151B KCNB2 SLC25A37 PITPNM3 ELOVL4 ERICH1 NECTIN1 SKAP1 RHOXF2B NAAA ARAP3 GBX2 DNAJC13 AMDHD2 HOXC13 KLF14 NXPH3 CFAP43 HNRNPC SENP5 MTCL1 ATL3 ZNF316 SCAF1
SPOPL PELI1 PHOSPHO1 HMX1 NLGN2 UBE2E1 PTPN21 NAT14 ADAM19 SH3D19 SOCS6 BAMBI SYN1 AJAP1 TMEM44 PLEKHD1 CSPG4 ST8SIA2 ADCY2 PAXIP1 CACUL1 ZNF280D RASSF2 MYO5A PPM1J
HOMER1 TGFB3 KLF13 SIAH2 RAB1A USP27X SNX16 BARHL2 RAP1GAP KCNIP2 CDC37 TMEM221 CD177 CRTC1 PAX1 MAFB TMEM259 DPP4 PLEKHN1 STX16 RHPN2 ST3GAL2 MYH9 NRP1 EFS
YWHAG KDM6B SOCS3 RNF103-CHMP3 ZIC2 ERG ZNF503 TEAD2 MMP17 PIP4K2A ANKRD13B GRIN2B SLC39A7 XKR7 HEATR6 CEBPD ITGA5 SMAD9 HYI MOB3A TDRP KIF13A SNX6 ARHGEF25 IRX1
HMG20A MYO5B IRAK1 CARS2 KCNT1 NLGN1 AFAP1L1 PLEKHM1 VAV2 EFHD2 EEF2KMT NLK LIX1L PTPRD WNT11 HR DUSP2 PLD2 DESI2 ATXN7L1 SFRP2 EPHX3 DACH1 BAHD1 EXD3
NOXA1 NUDT8 CHKB KCND1 TWIST1 SNTG2 CRAT OBSL1 RAB6A LBX1 LSM14B KCTD15 DMTN LGALS7B MYO1E CENPT ALPK3 MRPS6 PPP4R2 PTPRA ATP5PD GARRE1 SYNGR1 MAPK8IP1 LLGL1
SOBP CLIC3 UBAC1 HCN2 REV1 WDFY1 RAB5A RCAN2 MEMO1 FRMD5 SAMD11 XPO6 FRMPD1 SPRY4 MYO5C AP3D1 ZNF888 POC1B-GALNT4 PLCB3 SLC22A17 BCKDK SRPK1 RASIP1 RPL7 ADAM12
ASTN2 PDK3 PLEKHG4B COL9A2 PEDS1-UBE2V1 LNX2 TPTE FBH1 DOK5 PRR29 CAMK1 FMNL3 TCF24 ZNF318 VCY STAC2 BEND6 DCAF12L1 MCUR1 NYNRIN TRIM52 ICA1 INPP5E VARS1 BEND4
SHISA8 KCNH3 ZNF296 ABCC4 DIPK1C ORC4 ARMCX5-GPRASP2 COL27A1 ALKBH2 COL24A1 ZNF521 WBP1 UQCR11 GATA5 CLDN3 ZDHHC23 SPINDOC DCAF15 VAV3 EPS15L1 EVC ADSS1 KHK POPDC1 ENO3
MBD6 B3GNT8 EML4 IGF2R TCTA RNF152 FLT4 ZCCHC24 IER5L SRR MROH1 HIC1 PRSS12 ST20-MTHFS THOC6 WNK3 HECTD4 NTN4 PEAK1 TRAP1 NUBP2 NME3 SELENOO TRIM65 TTYH2
FOXP1 HS3ST6 ELOF1 DRC4 ENOPH1 RASA3 RAB28 EMP3 VWA1 ZNF853 UBXN7 CRACDL CBLN3 MYPOP COLEC11 CDIP1 SLC22A3 TMEM170B PTPRCAP MCM7 RNF145 VOPP1 DCTD ADAMTS8 TMEM178B
ACSL4 TIAL1 UBE3A HSPA8 DOCK5 ABCC8 C2CD5 DNAJB2 KDM3B NXPH4 HAS2 RETREG1 FAM47E-STBD1 IQSEC3 PGM3 TSPAN14 GDF15 DCAF11 KRABD3 NKX1-1 KCNT2 FLRT1 KRTAP10-6 ATP6V0C CISD3
KCNA6 FZR1 PWWP2A CORO2A FBRSL1 PAIP1 BHLHE40 RIBC2 SMC1B COL8A2 TOP1MT VMAC PSMA7 HLF LIN9 R3HDM2 TBC1D24 SETD2 PTPRS RNF130 SLC49A3 BTG1 CYLD PPARD MAF
GREB1 ANKDD1A CCAR1 SOAT2 BMP7 XKR4 RPL15 NOTCH2NLB JUND FOXL3 DOCK7 SLC35G5 ZAR1 TNFRSF21 FAM78A PDCD7 LY75-CD302 PTPN14 ANKRD13D ANKRD10 KISS1R H2AB2 ING1 OPA3 IL17RC
MNX1 AKIRIN2 SYCN ACAP3 HHIP ERN1 H2AC11 FBLN5 TMEM59L CDHR5 MINDY4 MECOM CHMP4B RNFT2 SPRING1 TSPAN17 CTDSP2 MCAM LRFN4 PNMA6A SLTM MRPL11 RNF126 MMP24OS NIFK
MCL1 D2HGDH PRR5 REEP1 CCND2 SCUBE1 KDSR MRPS34 MYLK RTL4 SLC45A3 ELF2 ADCY9 RRAGD EMX2 PABPC4 NRG4 BID LONRF2 ENHO NTSR1 RDH10 ERC2 CYB5R3 SLC29A2
AKR7A2 PKNOX2 F2R CLASP1 SUV39H2 ECD FAM110A SSX4 MAP4 CDC42BPA CCDC178 CHST2 KCNQ3 MYEF2 SLC12A1 RADIL ABL1 ABHD8 PABPN1 PHF21B FIGNL2 PUS7 GNG7 DSC3 PRTG
DCLK1 SFRP1 EN1 MORC4 BICC1 OPRD1 GSKIP SCN4B NKAIN1 MAGEA6 DACT2 WDR1 KCNH6 CHST8 NRG3 NECAB3 SLC35E1 ACAP2 FNBP1 HDAC4 TFPI KHSRP HCFC1 HHEX SH3RF1
TK1 ANKRD62 PTGER3 NLRP4 ITPRIPL2 MAP7 YWHAZ PAPSS2 CHRNA3 CDON XPO5 KLHL29 RPS6KL1 FAM120B HSD17B4 GCGR HOXA13 ATP6V0A1 PPP1R12A BACE1 TRMT1L CADPS2 FEV YKT6 DCTN2
LDLRAD3 RAPGEF5 SLC60A1 KRTAP10-2 ACTL6B VILL MAP4K5 MFSD6 OLFML2B ERLN TRPM2 SLC38A1 KIF5B COL20A1 LMX1B S100A10 SYNGR4 EXOC2 SAPCD2 ASAP2 HECW2 OAF TMEM143 PSMD2 WSB2
GATA6 SPIRE1 SLCO4A1 ARVCF FGF10 GSK3B KLK1 KRT86 NKX1-2 MIA3 KSR1 FBXL16 SPINK2 MACROD1 ANKLE2 GRSF1 ZDHHC3 ZBED4 HOATZ DDX59 AQP12A RDX FAM90A14 ESYT2 GAB3
CALM3 FEM1C TP73 FAM90A16 FAM90A9 FAM90A8 FAM90A18 TUBA1C PHACTR3 MBOAT2 SREBF2 GJD2 PAG1 SFR1 FCHSD2 KIF17 SYT2 COL1A2 ERFE GOLGA6L6 TONSL TPGS1 ATP9B FOXO6 SLITRK1
RGL2 DNAJB5 HERC5 PKNOX1 SOCS1 XKR5 LRRC20 FAM168A AMELY DMBX1 APOA1 STARD9 JMJD1C ZFP36L1 ARID3C CORIN USHBP1 DGKD XXYLT1 AHCYL2 CKS1B METTL21A TIGD5 POFUT1 PLAGL2
INPPL1 SP4 HOXD8 PCBP3 GOLGA6L7 SLC41A1 TCF20 ADRA1D CRABP2 NDRG2 ADORA1 CBX4 GJD3 FOXJ2 TGFA HAUS7 SLC39A1 ZNF827 POMC WWP1 BIN1 FAM199X WHRN ELAVL1 AKAP17A
DNMT1 DRD5 TRIM7 ZNF83 FOXA1 CAMTA2 MYL6 DTNBP1 BHLHE23 ITGA3 ANOS1 CPEB2 DAZ3 DAZ1 GIT1 RAB33A MFSD6L ADRA2C COL5A1 SRRM4 IPMK ERVMER34-1 ENC1 JAG1 CARNMT1
FAM193B HDGFL3 TMEM238 IGDCC3 ZNF385B NR4A2 BEX2 FAM81A FNTA NPTN GTF2A1 CYP24A1 AK8 ABHD12 FNDC11 PURA THOC7 WNT7B KCNIP4 CACNG2 CUX2 CLIP1 FBXW5 ST3GAL1 KRTAP10-3
CIB1 BAIAP2 PSMG2 FBXL3 IQGAP1 ENG SERPINE2 PDGFA SEC14L5 HOXA1 NKD1 MCTP1 KPNA4 POLD1 BHLHE41 CCDC85C UBE2K SVBP TANGO2 B4GALNT1 PPP2R2D KLF2 UBFD1 EARS2 RAPH1
KIF5C GSTT2B KRTAP5-11 SYT10 TMEM245 BCL11B SDCCAG8 HOOK1 COPRS C1QTNF5 YPEL5 FAM90A17 PTCHD1 WIF1 RGS17 MRGPRF EBAG9 RECQL4 COPG2 MYBL1 RBM38 STOM FMN1 KIF19 ZNF653
ILKAP PLPP4 KEAP1 NFATC1 ARHGEF3 SURF4 TTL DHX34 LINC02210-CRHR1 ARHGAP36 PRPF39 PDLIM1 CSNK1G2 KLF15 SLC43A1 LGI2 TMEM275 ACAA2 DIXDC1 TMEM171 RC3H1 TVP23A FKBP8 PRR36 PNCK
TMEM120B ZNRF2 GOLGA6L24 EVI5L PTMS ADAM11 EVA1B CEND1 PEG10 TCF7L1 RRBP1 ZMAT1 PPP1R3G SALL4 PTPN3 PALM2AKAP2 CDC42BPG HMG20B SH3BGRL NAB2 ITSN1 ARHGEF10L ARFGEF3 LRBA C5
CCNO SAMTOR DMXL2 KATNAL1 C1QL3 UBAP2 CA7 BCAM PPM1H PIP4K2B AAMP MATN4 CABP1 SNX30 S1PR2 CDCA2 BCL7B GPR180 NUMBL RNF24 KLK13 FLT3 TMEM131 MGAT5B DNAJC30
BUD23 ARHGAP42 MTA1 ITPR2 ATP11A ODAD1 MMD PIGU ZNF423 RAB31 POLR2I SUPT3H GTF2IRD2B PPP1R9B L3MBTL4 ARHGEF5 CTHRC1 TCEA1 PACS1 HAPSTR1 UTRN SAMD5 WNT10A USP42 TLNRD1
ADAMTSL4 TAF9B DENND2D N4BP2 GSPT1 ADAMTSL3 ADGRA1 TMEM214 TNFRSF4 FOXP4 VCX2 EMILIN3 TESK1 RNF157 HES3 GINS1 TSPAN12 SEMA5A EFNA5 FAM20A USP6 WASHC1 RNF217 PGPEP1 WDR59
NDST3 FAM20C REST TENM4 ABCB9 TMEM250 JPT2 NBEAL2 PPIE HAND2 HSDL2 ZBTB39 CTNS GNA14 MANF EPHA7 GAB4 PACC1 BAIAP3 RINL RAI14 PCGF6 CLEC11A SLC25A34 RGCC
NHLRC1 NRG2 SYT15B GLI1 GAS1 CHST3 PPP3R2 SLC12A2 RHOG ATP8B2 SCGB3A1 PTK2B FST ARRB2 NT5C3B RAB2A UBL3 VAV1 HMX3 DGKI S100A13 FHOD1 IMPA2 DSEL UCK1
WASF1 KIAA0930 PPP1R13B CHRNG VPS18 GNPNAT1 SUSD2 PRPH2 CPVL L1CAM TOX BLTP3B IGF2BP1 REM2 GPR146 PCGF1 MAEL CCDC71 ACRBP MAP3K7 SOX12 KCNH7 FBXL13 DDX43 LMAN1
ENPP5 SOX17 IRF2BPL OOEP INTS6 MAPK12 GABRA6 CEP131 LRP12 EHD4 RNF122 REEP6 MMAB BCAS4 RTKN2 BAZ2A OTUD5 PTGES2 PBX3 PDXK BRI3BP TLCD3A ZNF492 PPP1R14B MLEC
PLIN3 IRX3 MGRN1 TNNT3 SLC9A7 GRIN2D FAM228B ZNF281 IQANK1 CHST12 URGCP-MRPS24 SGCE JSRP1 TAOK2 CITED4 SYNCRIP DOT1L CAPN5 ISG20L2 CMIP UCP2 ETV6 ARF3 THAP12 GVQW3
GALNT15 KIDINS220 NACAD MVB12B RRAGC CACNA2D4 ZDHHC13 SPMIP4 BOLL SCUBE3 MSL1 WDR86 ABCA2 ZC3HAV1L MAP3K3 TPM2 ADRA1A REL B3GALT6 GDF6 BAZ1B DPYSL2 POLR2H RECK RFX1
PLTP DENND1B EHMT2 SHE GREP1 PYGO2 RBFOX3 TCFL5 SMARCD3 CD302 SYTL4 GJC2 DPEP3 EXT1 TMEM200C KMT2B HES6 TIMP1 FHIP1A DCLK3 SEMA5B UNC13A DHRS1 MYCL NELL1
NALCN MOCS1 MXRA5 ZNF57 BMP2K CERS6 EFNB3 IGSF9B FOXE1 NPDC1 ENPP6 YTHDF1 RBPMS KCTD17 OTUD4 ATP7B GARIN5A KIRREL1 BLACAT1 PALM3 PLCE1 BARX1 ANO10 ACTN4 ARHGAP26
ALG11 COTL1 TBC1D25 MAFG PPP1R12C MCIDAS AVPR1B EGFL7 ATXN7L3 RALB TPM1 LPCAT4 GAREM1 OGDHL SHPK RYR3 CCBE1 IKZF2 KIF1C HS3ST3A1 KCNIP3 ALDH4A1 SPATA31A3 CDK13 KRTCAP3
JUP FOSL1 NKX3-1 GRK3 REEP4 NUDT12 HS6ST1 ACTR1B RNF175 PTPRN2 ABI1 MILR1 TRIM35 VWCE IL12RB1 BNIP3 ANAPC2 CSNK1D CERS3 IFFO1 BNIP2 SNAP25 DENR PAX2 TMDD1
